GO term: adrenomedullin receptor binding
Species: Macaca mulatta
Database: Gene Ontology annotations
Description: Binding to an adrenomedullin receptor.
Identifier: GO:0031700
Parent terms: is a G protein-coupled receptor binding
Aspect: molecular function
Evidence codes: IBA biological aspect of ancestor; IEA electronic annotation

Genes annotated directly (1):
- ADM (adrenomedullin): enables, IBA; IEA
